NSD-721
Homo sapiens, Probes & Drugs

Targets (17):
- GABRA1 (gamma-aminobutyric acid type A receptor subunit alpha1): biochemical pActivity 9.05
- GABRA2 (gamma-aminobutyric acid type A receptor subunit alpha2): biochemical pActivity 9.05
- GABRA3 (gamma-aminobutyric acid type A receptor subunit alpha3): biochemical pActivity 9.05
- GABRA4 (gamma-aminobutyric acid type A receptor subunit alpha4): biochemical pActivity 9.05
- GABRA5 (gamma-aminobutyric acid type A receptor subunit alpha5): biochemical pActivity 9.05
- GABRA6 (gamma-aminobutyric acid type A receptor subunit alpha6): biochemical pActivity 9.05
- GABRB1 (gamma-aminobutyric acid type A receptor subunit beta1): biochemical pActivity 9.05
- GABRB2 (gamma-aminobutyric acid type A receptor subunit beta2): biochemical pActivity 9.05
- GABRB3 (gamma-aminobutyric acid type A receptor subunit beta3): biochemical pActivity 9.05
- GABRD (gamma-aminobutyric acid type A receptor subunit delta): biochemical pActivity 9.05
- GABRE (gamma-aminobutyric acid type A receptor subunit epsilon): biochemical pActivity 9.05
- GABRG1 (gamma-aminobutyric acid type A receptor subunit gamma1): biochemical pActivity 9.05
- GABRG2 (gamma-aminobutyric acid type A receptor subunit gamma2): biochemical pActivity 9.05
- GABRG3 (gamma-aminobutyric acid type A receptor subunit gamma3): biochemical pActivity 9.05
- GABRP (gamma-aminobutyric acid type A receptor subunit pi): biochemical pActivity 9.05
- GABRQ (gamma-aminobutyric acid type A receptor subunit theta): biochemical pActivity 9.05
- TSPO (translocator protein): biochemical pActivity 9.05
